oxidative RNA demethylation (GO:0035513)
Mus musculus, miEAA, GO Annotations indirect mature

microRNAs (18):
- mmu-miR-466i-3p
- mmu-miR-467f
- mmu-miR-669c-3p
- mmu-miR-466o-5p
- mmu-miR-466c-5p
- mmu-miR-6908-3p
- mmu-miR-466q
- mmu-miR-297a-5p
- mmu-miR-329-3p
- mmu-miR-466b-5p
- mmu-miR-297c-5p
- mmu-miR-511-3p
- mmu-miR-1942
- mmu-miR-3473c
- mmu-miR-297b-5p
- mmu-miR-343
- mmu-miR-466f-3p
- mmu-miR-362-3p
